Organism: Homo sapiens
Source: TFLink, small-scale evidence

Targets (18):
- ABCG5 (ATP binding cassette subfamily G member 5): inferred by curator [TFactS_via_DoRothea]; PMID 22761861, 19258656
- FASN (fatty acid synthase): chromatin immunoprecipitation assay, inferred by curator [GTRD, IntAct_via_DoRothEA, ReMap]; PMID 29126285, 27924024, 24234451, 26120082
- CETP (cholesteryl ester transfer protein): chromatin immunoprecipitation assay, inferred by curator [GTRD, TRRUST]; PMID 18562803, 29087512, 27924024
- CD36 (CD36 molecule (CD36 blood group)): inferred by curator [TFactS_via_DoRothea]; PMID 22761861, 19258656
- PCK2 (phosphoenolpyruvate carboxykinase 2, mitochondrial): inferred by curator [TFactS_via_DoRothea]; PMID 22761861, 19258656
- ABCG4 (ATP binding cassette subfamily G member 4): inferred by curator [TRRUST]; PMID 29087512, 16141411
- APOE (apolipoprotein E): inferred by curator [TFactS_via_DoRothea]; PMID 22761861, 19258656
- PFKFB1 (6-phosphofructo-2-kinase/fructose-2,6-biphosphatase 1): inferred by curator [IntAct_via_DoRothEA]; PMID 24234451, 26120082
- ABCG8 (ATP binding cassette subfamily G member 8): inferred by curator [TFactS_via_DoRothea]; PMID 22761861, 19258656
- FBP1 (fructose-bisphosphatase 1): inferred by curator [TFactS_via_DoRothea]; PMID 22761861, 19258656
- FABP2 (fatty acid binding protein 2): electrophoretic mobility shift assay, inferred by curator [HTRI]; PMID 17396233, 22900683
- BHLHE40 (basic helix-loop-helix family member e40): inferred by curator [TFactS_via_DoRothea, TRRUST]; PMID 22761861, 29087512, 19032342
- HK1 (hexokinase 1): inferred by curator [IntAct_via_DoRothEA]; PMID 24234451, 26120082
- G6PC1 (glucose-6-phosphatase catalytic subunit 1): inferred by curator [TFactS_via_DoRothea]; PMID 22761861, 19258656
- SREBF1 (sterol regulatory element binding transcription factor 1): chromatin immunoprecipitation assay, inferred by curator [GTRD, IntAct_via_DoRothEA, KEGG_via_DoRothEA, ReMap, TFactS_via_DoRothea]; PMID 29126285, 19258656, 24234451, 27899662, 22761861, 27924024 and 1 more
- PLTP (phospholipid transfer protein): inferred by curator [TFactS_via_DoRothea]; PMID 22761861, 19258656
- ABCG1 (ATP binding cassette subfamily G member 1): chromatin immunoprecipitation assay, electrophoretic mobility shift assay, inferred by curator [GTRD, HTRI, ReMap, TFactS_via_DoRothea, TRRUST]; PMID 29126285, 16141411, 19258656, 22761861, 27924024, 11500512 and 3 more
- ABCA1 (ATP binding cassette subfamily A member 1): chromatin immunoprecipitation assay, inferred by curator [GTRD, ReMap, TFactS_via_DoRothea, TRRUST]; PMID 29126285, 19258656, 16141411, 19201410, 18580406, 22761861 and 4 more

Transcription factor: NR1H3 (nuclear receptor subfamily 1 group H member 3)
